HELZ2 (helicase with zinc finger 2)
Homo sapiens, RegNetwork

Targets (2):
- PPARA (peroxisome proliferator activated receptor alpha)
- PPARG (peroxisome proliferator activated receptor gamma)
